Relations of Homo sapiens AGPAT5 in curated interaction databases, through Pathway Commons

AGPAT5 interacts with APLNR (IntAct/BioGRID) [PMID 28514442, 33961781]; AQP3 (BioGRID) [PMID 33961781]; BSG (BioGRID) [PMID 26186194, 33961781]; C3orf52 (BioGRID) [PMID 33961781]; CAMK2B (BioGRID) [PMID 36736316]; CAMK2D (BioGRID) [PMID 36736316]; CAMK2G (BioGRID) [PMID 36736316]; CD70 (IntAct/BioGRID) [PMID 28514442, 33961781]; CDH13 (IntAct/BioGRID) [PMID 28514442, 33961781]; CLPP (BioGRID) [PMID 32628020]; CREB3L1 (IntAct/BioGRID) [PMID 32296183]; CTLA4 (BioGRID) [PMID 33961781]; CYB561A3 (IntAct/BioGRID) [PMID 32296183]; DYNC1I2 (BioGRID) [PMID 28718761]; E2F3 (IntAct) [PMID 22157815]; ELAVL1 (BioGRID) [PMID 19322201]; FFAR1 (BioGRID) [PMID 33961781]; FTL (BioGRID) [PMID 33961781]; GHITM (BioGRID) [PMID 33961781]; GPBAR1 (BioGRID) [PMID 33961781]; GPR182 (BioGRID) [PMID 33961781]; GPR35 (BioGRID) [PMID 33961781]; GPR45 (BioGRID) [PMID 33961781]; HCST (BioGRID) [PMID 33961781]; HM13 (BioGRID) [PMID 33961781].
AGPAT5 interacts with HS2ST1 (BioGRID) [PMID 33961781]; HSCB (IntAct/BioGRID) [PMID 28380382]; IMPDH1 (BioGRID) [PMID 33961781]; KLK1 (BioGRID) [PMID 33961781]; KLRC1 (BioGRID) [PMID 33961781]; LAMP2 (IntAct/BioGRID) [PMID 28514442, 33961781]; LRRC25 (BioGRID) [PMID 33961781]; NMRAL1 (BioGRID) [PMID 31796584]; NPTN (BioGRID) [PMID 33961781]; NR2C2 (BioGRID) [PMID 30463901]; OPALIN (BioGRID) [PMID 33961781]; OSTM1 (BioGRID) [PMID 33961781]; P2RY8 (BioGRID) [PMID 33961781]; PPTC7 (BioGRID) [PMID 33961781]; PRND (BioGRID) [PMID 33961781]; PSCA (BioGRID) [PMID 32296183]; RAMP2 (BioGRID) [PMID 33961781]; RAMP3 (BioGRID) [PMID 33961781]; RHOA (IntAct/BioGRID) [PMID 31980649]; RNF4 (BioGRID) [PMID 29180619]; SCN3B (IntAct/BioGRID) [PMID 32296183]; SLC22A4 (BioGRID) [PMID 33961781]; STARD3NL (BioGRID) [PMID 33961781]; TECTB (BioGRID) [PMID 33961781]; TMCO3 (IntAct/BioGRID) [PMID 28514442, 33961781].
AGPAT5 interacts with TMEM184A (BioGRID) [PMID 33961781]; TMEM9 (BioGRID) [PMID 33961781]; TMX2 (IntAct/BioGRID) [PMID 32296183]; TNFRSF9 (BioGRID) [PMID 33961781]; TNFSF8 (BioGRID) [PMID 33961781]; TNIP2 (BioGRID) [PMID 27609421]; TRIM28 (BioGRID) [PMID 29955894]; TRIM67 (BioGRID) [PMID 36215168]; TXNDC15 (BioGRID) [PMID 26186194]; UBQLN1 (IntAct/BioGRID) [PMID 25416956, 32296183]; VDAC1 (BioGRID) [PMID 35271311]; VSIG4 (BioGRID) [PMID 33961781].